Gene set: cGMP binding (GO:0030553)
Species: Caenorhabditis elegans
Database: WormEnrichr library Coexpression Predicted GO Molecular Function 2018
Set type: genes predicted for the term from their co-expression with genes already linked to it

Genes (200):
abts-1, abts-3, acc-4, acr-12, acr-14, acr-2, acr-9, aex-3, amt-2, amt-3, aptf-1, avr-14, cal-4, capa-1, cat-1, ccb-1, cdkl-1, ceh-31, cest-19, cha-1, che-3, che-7, cho-1, cka-2, ckk-1,
ckr-2, clip-1, cmk-1, cpna-4, cpna-5, cup-4, daf-37, daf-7, deg-3, dgk-1, dhhc-11, dop-1, dop-2, dop-3, dop-5, dop-6, eat-4, egl-2, egl-21, egl-47, exp-2, F10E7.9, F21D12.3, F26E4.3, F43C9.2,
fax-1, flp-1, flp-9, gar-1, gar-2, gbb-1, gbb-2, glc-3, glc-4, glr-1, glr-3, glr-4, glr-5, glr-8, gpa-14, gpa-3, gpa-7, H10E21.5, ida-1, irk-1, jnk-1, kcnl-1, kcnl-3, kcnl-4, kin-29,
klp-13, kvs-1, kvs-2, kvs-3, lev-1, lgc-20, lgc-24, lgc-25, lgc-26, lgc-28, lgc-30, lgc-36, lgc-37, lgc-38, lgc-39, lgc-4, lgc-41, lgc-46, lgc-56, lgc-57, lgc-58, lim-4, mapk-15, marc-5, mec-1,
mec-10, mec-17, mec-2, mec-3, mec-4, mec-7, mgl-3, mod-1, mps-1, ncx-4, ncx-5, nhr-258, nmr-1, npr-1, npr-16, npr-18, npr-26, npr-27, npr-28, npr-3, npr-9, ocr-2, osm-5, pag-3, pde-1,
pde-4, pdfr-1, pitp-1, plc-1, ptl-1, ptp-3, rab-3, rab-37, ric-19, sad-1, sbt-1, scd-2, seb-3, ser-2, ser-7, shk-1, shl-1, shw-1, slo-1, slo-2, snt-1, snt-3, snt-4, snt-7, sra-12,
sra-7, srbc-66, sta-1, str-135, sulp-1, syd-1, T08G11.3, tag-180, tba-5, tbc-16, tbc-18, tbc-8, tig-2, tmc-1, trk-1, trp-1, twk-17, twk-29, twk-3, twk-43, twk-44, twk-47, tyra-2, tyra-3, ubc-17,
ubc-21, ugt-56, unc-10, unc-103, unc-104, unc-13, unc-14, unc-18, unc-2, unc-25, unc-3, unc-30, unc-31, unc-36, unc-38, unc-47, unc-58, unc-7, unc-73, unc-77, unc-8, unc-80, unc-86, unc-9, Y57G11C.22
